Organism: Homo sapiens
Source: Harmonizome dataset GeneRIF Biological Term Annotations
Set type: biological term
Association: gene-biological term associations from literature-supported statements describing functions of genes
Measurement: association by literature curation

Genes (12):
ADIPOQ, AGTR1, BDNF, BMAL1, C2CD4A, GHRL, MUC5AC, PER1, PER2, PRNP, SIRT1, TERT

Set: rhythmic
